Organism: Homo sapiens
Source: Comparative Toxicogenomics Database

Therapeutic target genes (1):
- BCL2 (BCL2 apoptosis regulator): PMID 16450387

Marker or mechanism genes (5):
- SHCBP1 (SHC binding and spindle associated 1): PMID 27572315
- SS18 (SS18 subunit of BAF chromatin remodeling complex): PMID 27572315, 9428816
- SSX1 (SSX family member 1): PMID 27572315, 9428816
- SSX2 (SSX family member 2): PMID 9428816
- VIM (vimentin): PMID 15043115

Disease: Sarcoma, Synovial
Identifier: MESH:D013584
